Organism: Mus musculus
Source: miEAA, miRWalk GO mature

microRNAs (27):
- mmu-let-7b-5p
- mmu-miR-101a-3p
- mmu-miR-103-3p
- mmu-miR-124-3p
- mmu-miR-145a-5p
- mmu-miR-146a-5p
- mmu-miR-149-5p
- mmu-miR-155-5p
- mmu-miR-15a-5p
- mmu-miR-17-5p
- mmu-miR-181a-5p
- mmu-miR-19b-3p
- mmu-miR-223-3p
- mmu-miR-26a-5p
- mmu-miR-27a-3p
- mmu-miR-297a-5p
- mmu-miR-30e-5p
- mmu-miR-324-3p
- mmu-miR-340-5p
- mmu-miR-34b-5p
- mmu-miR-362-5p
- mmu-miR-425-5p
- mmu-miR-451a
- mmu-miR-709
- mmu-miR-758-3p
- mmu-miR-7b-5p
- mmu-miR-9-5p

microRNA set: GO0032869 cellular response to insulin stimulus
